Organism: Homo sapiens
Source: Probes & Drugs

Targets (4):
- EGFR (epidermal growth factor receptor): covalent; biochemical pActivity 8.96
- ERBB2 (erb-b2 receptor tyrosine kinase 2): biochemical pActivity 8.24
- HDAC1 (histone deacetylase 1): biochemical pActivity 7.12
- HDAC2 (histone deacetylase 2): biochemical pActivity 7.92

Compound: PD168235
